Set: MP:0000689 abnormal spleen morphology
Species: Mus musculus
Database: Enrichr library MGI Mammalian Phenotype 2017
Set type: genes associated with a phenotype

Genes (164):
Il10rb Lbr Sharpin Psca Ap4e1 Rela Thbd Cd47 Jak3 Gnai1 Acvr2b Ptf1a Bnip3l Vhl Dact2 Klf13 Slc37a4 Apcs Dnajc15 Ercc1 Aif1l Foxn1 Invs Hk1 Klhl6
Cbl Bcl6 Npy1r Abl1 Ets1 Ccr2 Spta1 Pja2 Tnfsf11 Inca1 Prnp Dock2 Fos Nfkb2 Ahr Hhip Tnf Rgs13 Plcb2 Pitx2 Atp4a Pura Il2 Bcl2 Scarf1
Selp Lyn Gdpd5 Gata1 Lipa Alpl Sele Trp53 Pfdn1 Spo11 Etnk1 Ntn4 Slc2a10 Socs1 Ppt1 Zfpm1 CSHL1 Gdf11 Ltb Ctsg Ikzf1 Prkdc Dppa1 Ptpn2 Hbb
Nodal Col10a1 Dnase1l2 Tet2 Mfge8 Icosl Ifng Steap3 Traf6 Cxcr4 Prkab1 HLA-DQB1 Cdkn2b CYP2AB1P Lgmn Pikfyve Jak2 Diaph1 B3gnt5 Ltbr Lat Rasa3 Cd4 Tgfbr3 Gstm4
Dkc1 Cacna1i Cdkn1a Pcgf2 Pla2g15 Flvcr1 Foxp3 Epha6 Eme1 Spi1 Cd5 Irf4 Sfn Psap Cyld Slc20a1 Asxl1 Map3k14 Rad50 Tox Gba1 Ncor2 Peli1 Cd24a Flt3
Efemp1 Dgcr2 Twist2 Tspan33 Cdk6 Myb Chordc1 Serpinf1 Dck Ptchd1 Gdf1 Dnah5 Bicdl1 Bcl2l11 Cdkn2a Tnfrsf13b Cpne5 Kl Nkx2-3 THUMPD3-AS1 Dcc Zfp142 Ank1 Bmf Itgb2
Dohh Cdkn1b Dnah11 Chd2 Ighm Prdx1 Csf1r Lta Man2a1 Rnf10 Ppt2 Mitf Rel Tcirg1
